Microcephaly
Homo sapiens, Enrichr library Rare Diseases AutoRIF Gene Lists

Set type: genes associated with a disease
Resource: https://amp.pharm.mssm.edu/geneshot/

Genes (107):
AFP, AKT3, ARFGEF2, ARX, ASNS, ASPM, ATM, ATR, ATRX, AXL, BRAT1, BRCA1, BRCA2, BUB1B, CASK, CASP3, CD4, CDK1, CDK5RAP2, CDKL5, CEP135, CEP152, CHAT, CHEK1, CIT,
COL4A1, COL4A2, CPAP, CREBBP, DCX, DKC1, DYRK1A, EFTUD2, ERCC6, ERCC8, ERG, FAM20C, FAS, FLNA, FOXG1, GAN, HNRNPU, HP, IGF1, IGF1R, INS, KIF11, KNL1, KY, LIG4,
MAL, MARCO, MBP, MCPH1, MECP2, MOS, MRE11, MTOR, MYC, MYCN, NBN, NDE1, NHEJ1, NSD1, PAFAH1B1, PAH, PAX6, PCNT, PHGDH, PIP, PLK4, PNKP, POLE, POMC, POR,
PQBP1, PRKN, PTEN, PTER, RAB18, RAB3GAP1, RAD50, RARS2, RHO, RTEL1, SHH, SLC25A19, SLC2A1, SLC9A6, SNRPN, SRI, STIL, TCF4, TERT, TNF, TP53, TRIO, TSEN54, TUBA1A, UBC,
UBE3A, VIP, VPS13B, WDR62, WDR73, XRCC4, ZEB2
